Set: Heart - Left Ventricle Male 20-29
Species: Homo sapiens
Database: Enrichr library GTEx Tissues V8 2023
Set type: genes expressed above or below average in a tissue or tissue sample
Resource: https://gtexportal.org/home/

Up-regulated or higher (100):
- CRYAB (crystallin alpha B)
- HHATL (hedgehog acyltransferase like)
- ADRB1 (adrenoceptor beta 1)
- GOT2 (glutamic-oxaloacetic transaminase 2)
- SLC8A1 (solute carrier family 8 member A1)
- TNNI3 (troponin I3, cardiac type)
- KGD4 (alpha-ketoglutarate dehydrogenase subunit 4)
- DECR1 (2,4-dienoyl-CoA reductase 1)
- PLN (phospholamban)
- OGDH (oxoglutarate dehydrogenase)
- SMPX (small muscle protein X-linked)
- TECRL (trans-2,3-enoyl-CoA reductase like)
- NDUFAB1 (NADH:ubiquinone oxidoreductase subunit AB1)
- NDUFA9 (NADH:ubiquinone oxidoreductase subunit A9)
- AIFM1 (apoptosis inducing factor mitochondria associated 1)
- SLC16A7 (solute carrier family 16 member 7)
- OXCT1 (3-oxoacid CoA-transferase 1)
- LDHB (lactate dehydrogenase B)
- SLC25A4 (solute carrier family 25 member 4)
- MFN2 (mitofusin 2)
- PDHA1 (pyruvate dehydrogenase E1 subunit alpha 1)
- PVR (PVR cell adhesion molecule)
- MYBPC3 (myosin binding protein C3)
- KLHL31 (kelch like family member 31)
- FHOD3 (formin homology 2 domain containing 3)
- MAPKAPK3 (MAPK activated protein kinase 3)
- SLC25A3 (solute carrier family 25 member 3)
- CSRP3 (cysteine and glycine rich protein 3)
- DIRAS1 (DIRAS family GTPase 1)
- MYL2 (myosin light chain 2)
- NOAZFP (nucleolar atypical zinc finger)
- ACTC1 (actin alpha cardiac muscle 1)
- MDH1 (malate dehydrogenase 1)
- BZW2 (basic leucine zipper and W2 domains 2)
- CKMT2 (creatine kinase, mitochondrial 2)
- ITGB1BP2 (integrin subunit beta 1 binding protein 2)
- SLC25A30 (solute carrier family 25 member 30)
- CDH2 (cadherin 2)
- IDH2 (isocitrate dehydrogenase (NADP(+)) 2)
- SLC4A3 (solute carrier family 4 member 3)
- PKP2 (plakophilin 2)
- DDO (D-aspartate oxidase)
- HSPB7 (heat shock protein family B (small) member 7)
- ST3GAL6 (ST3 beta-galactoside alpha-2,3-sialyltransferase 6)
- COX7B (cytochrome c oxidase subunit 7B)
- MYOZ2 (myozenin 2)
- ETFDH (electron transfer flavoprotein dehydrogenase)
- LSMEM2 (leucine rich single-pass membrane protein 2)
- NMRK2 (nicotinamide riboside kinase 2)
- SMYD2 (SET and MYND domain containing 2)
- POPDC2 (popeye domain cAMP effector 2)
- MYL3 (myosin light chain 3)
- SLC38A8 (solute carrier family 38 member 8)
- RD3L (RD3 like)
- MPC1 (mitochondrial pyruvate carrier 1)
- NUDT4 (nudix hydrolase 4)
- UNC45B (unc-45 myosin chaperone B)
- LAPTM4B (lysosomal protein transmembrane 4 beta)
- DLD (dihydrolipoamide dehydrogenase)
- EIF1AY (eukaryotic translation initiation factor 1A Y-linked)
- NEBL (nebulette)
- XPR1 (xenotropic and polytropic retrovirus receptor 1)
- TNNI3K (TNNI3 interacting kinase)
- CYP2J2 (cytochrome P450 family 2 subfamily J member 2)
- HRC (histidine rich calcium binding protein)
- PDHX (pyruvate dehydrogenase complex component X)
- NNT (nicotinamide nucleotide transhydrogenase)
- CSDC2 (cold shock domain containing C2)
- PTDSS1 (phosphatidylserine synthase 1)
- MYZAP (myocardial zonula adherens protein)
- HADHB (hydroxyacyl-CoA dehydrogenase trifunctional multienzyme complex subunit beta)
- SDHA (succinate dehydrogenase complex flavoprotein subunit A)
- TENM2 (teneurin transmembrane protein 2)
- COX5A (cytochrome c oxidase subunit 5A)
- GOT1 (glutamic-oxaloacetic transaminase 1)
- TNNT2 (troponin T2, cardiac type)
- S100A1 (S100 calcium binding protein A1)
- SCN5A (sodium voltage-gated channel alpha subunit 5)
- RYR2 (ryanodine receptor 2)
- MLYCD (malonyl-CoA decarboxylase)
- FHL2 (four and a half LIM domains 2)
- IGSF5 (immunoglobulin superfamily member 5)
- CYC1 (cytochrome c1)
- CPT1B (carnitine palmitoyltransferase 1B)
- TPM1 (tropomyosin 1)
- LARGE1 (LARGE xylosyl- and glucuronyltransferase 1)
- SRL (sarcalumenin)
- SGCG (sarcoglycan gamma)
- CYCS (cytochrome c, somatic)
- NKX2-5 (NK2 homeobox 5)
- FITM2 (fat storage inducing transmembrane protein 2)
- FABP3 (fatty acid binding protein 3)
- PDLIM5 (PDZ and LIM domain 5)
- CASQ2 (calsequestrin 2)
- XIRP1 (xin actin binding repeat containing 1)
- ANKRD1 (ankyrin repeat domain 1)
- NDUFS1 (NADH:ubiquinone oxidoreductase core subunit S1)
- UQCRC1 (ubiquinol-cytochrome c reductase core protein 1)
- GJA3 (gap junction protein alpha 3)
- UQCRC2 (ubiquinol-cytochrome c reductase core protein 2)
